Organism: Homo sapiens
Source: miEAA, isomiRdb Tissue specific mature

microRNAs (4):
hsa-miR-10401-3p, hsa-miR-130a-3p, hsa-miR-16-5p, hsa-miR-23a-3p

microRNA set: pleura specific
